GO term: obsolete L-amino acid metabolic process
Species: Xenopus tropicalis
Database: Gene Ontology annotations
Description: OBSOLETE. The chemical reactions and pathways involving an L-amino acid.
Identifier: GO:0170033
Synonyms: L-alpha-amino acid metabolism; L-amino acid metabolism
Aspect: biological process
Evidence codes: IEA electronic annotation

Genes annotated directly (2):
- asl (argininosuccinate lyase): acts upstream of or within, IEA
- got1 (glutamic-oxaloacetic transaminase 1): acts upstream of or within, IEA
